Organism: Homo sapiens
Source: Harmonizome dataset ENCODE Transcription Factor Targets
Set type: transcription factor
Association: target gene-transcription factor associations by binding of transcription factor near transcription start site of gene
Measurement: transcription factor DNA-binding by ChIP-seq

Genes (1595):
MRPS22, USP48, HIF1A, C10orf95, SUDS3, LRRC61, WDR35, RPL36AL, PNPLA6, CCP110, CABIN1, TSC2, SNORA61, FOXN2, ATF7, SCAP, WDR74, SOWAHC, MRPL43, MRPS27, AHSA1, AURKAIP1, ADGB, SOD2, NAMPT,
GOLGA3, ARFIP1, G3BP1, C16orf86, FOXJ3, TRAF7, FAM185A, MAU2, TRMT1L, UBR2, HSD17B7, ZNF774, ATG101, CCT5, HUS1, LMTK3, C2orf76, LIPG, PPAN-P2RY11, RMND5B, NOP14, SESN2, PHF14, APOA2, CDC45,
GATC, KLF7, ALDOA, GFM1, HDAC1, CNIH4, SNAP25, CASC2, GFER, IQCC, ZNF837, STRIP2, JMJD4, RAB11B, RNF166, FAHD2A, RANBP1, PSIP1, CTF1, MAP1LC3B, PRXL2A, ARHGAP45, RTN4, ASB3, LAMTOR4,
TOP3B, TOR2A, ADISSP, RANGAP1, HEXIM2, KTN1-AS1, PKIA, TRIM16, ZDHHC5, ATP5F1D, ZNF551, SRSF2, MIR3656, CHD4, MFAP3, EIF2D, PHF12, SNHG29, PDXDC1, SELENOI, SNRPF, LOC100133315, ZNF567, KIF3C, RPL23A,
SMARCD2, ATG4C, TICRR, SPPL2B, ARAF, MIR210HG, NCDN, CCSER2, SSR3, JAM3, TNFRSF10B, ZNF513, VPS9D1, CBY1, TOP3A, OVCA2, SNHG12, PHLPP1, CCDC85C, DAP3, LRRC45, SS18, C4orf46, LONRF1, ARFGAP2,
PTCD3, RHPN1, NOC4L, OIP5-AS1, CHPF, POMT2, ORMDL3, ITCH, ATG16L2, HES6, RHPN1-AS1, TERF2, TMEM198B, CDIPT, DYRK1A, ZDHHC2, TVP23B, NOCT, YY1AP1, RUVBL1, CLPTM1L, CYSTM1, MRPS24, SMIM11, RPIA,
PASK, HSBP1, DOHH, ANKRD16, GATAD2A, WASL, COPS5, MGAT2, THAP10, LRGUK, SWT1, MORN4, CLPB, SACK1H, PABPN1, PEPD, MIR3960, PMVK, CEP112, PPP2R5B, PRDM10-DT, HMG20B, BICD2, MYO18A, GABPA,
IQCK, XPOT, MIMS1, LHPP, WDTC1, ZNF570, CSNK2A1, MIR4781, SPATA2L, GNB2, DGAT2, ZNF155, KLF6, LIN54, GID4, ARPC4, FRMD6-AS1, PACRG, LRRC49, PIK3R3, SNORA16A, MFN2, AP5Z1, GRIPAP1, HABP4,
DNAJC11, SNORA44, SIGMAR1, C19orf44, TBP, KIF22, FOSL2, DHCR7, ANGPTL8, BARHL1, PRDM10, PHB1, SF3A3, SELENOW, MTHFR, PMS2P3, KAT6A, ACAD8, BCCIP, SQLE, LINC01547, TMEM160, PSMD2, GAPVD1, RALBP1,
HIRIP3, KLHDC3, COX7C, ZNF160, ZNF300, TMEM33, ALDH4A1, UTP18, SMAD2, NSFL1C, TSPAN4, CHCHD3, NAA80, ACSS2, RUNDC1, PANK4, EHMT1, CEP57L1, EGR1, PODNL1, CALCOCO1, RAB5C, ZFYVE1, REXO2, MIR639,
H1-10-AS1, DPM3, TASP1, HSPA13, BANP, CFAP36, NPC1L1, PCSK1N, LOC100128398, SLC25A3, UBE2G2, PEX26, SNAP29, BLZF1, VMP1, MRPS11, CENPE, MARS1, NCKAP1, RNMT, DISP3, VIPAS39, MRPL10, NEUROD4, INTS12,
LOC100506469, GCN1, MORN2, DPM1, LRWD1, ENTREP3, NOL7, ZNF556, CFAP221, NDUFAF5, STK11, AKT1S1, ZNF628, SGF29, PABPC1, ZNF286A, SYNGAP1, HOMEZ, CCAR2, PROSER3, ZNF277, CEP104, ZER1, CNN3, GSTCD,
PAFAH1B3, CAMKMT, ACAT2, THOC6, SLC38A9, WRAP53, WIPI1, RPL15, DCAF6, NUDCD1, TMEM170B, TWNK, WASHC2A, FGF11, CSNK1G1, ENKD1, LOC100379224, LRP8, ZFAND3, TMEM97, NTAQ1, SLC25A33, PRCP, TP53INP2, ETNK1,
SLC25A44, AP2S1, PRPF40A, ZNF26, ZNF121, MARCHF5, ZNF74, MIR7-3HG, QPRT, KDM6B, KBTBD6, TRPC4AP, TULP3, TM7SF2, HSD17B12, ZFYVE28, ZNF417, ZNF775, TRIP13, RHBDD3, SHPK, TTC33, TMX4, NUP107, ISG20,
TMEM41A, ITPR1, PDIA6, KIAA0319L, TMEM14C, MRPL20, MAPK6, DIS3L2, RBBP7, EIF2S2, SART1, RAB28, CHMP3, POLR2A, FLCN, ZNF416, CSAD, MIR3652, SLC38A7, NT5C3A, FBXO31, HIRA, DDA1, SESN1, CYB5B,
SLC19A2, ANKHD1-EIF4EBP3, BLOC1S3, ANKRD12, ZNF211, MIR1292, FUS, NUP37, MRPL54, TSR1, NDC1, ZSWIM1, PCYOX1L, MAMSTR, SLC71A1, PRKDC, NSDHL, FOXK2, CNOT2, AMDHD2, DCAF1, FBXO46, NOTCH1, MAOA, PDIK1L,
ASB7, PYGO2, NEURL2, GPR18, TARDBP, TRIAP1, LINS1, UIMC1, TYMSOS, BCL6, AANAT, SNORD60, TIMM29, RNF103-CHMP3, TTI1, GPR88, ATG9A, ZNF587, PCYT2, PPAT, NOP56, MARCKS, UCK1, PGM2L1, INTS1,
FADS1, EIF2B4, TECR, MCM3AP-AS1, GPATCH2, MBNL1, MADD, TFEB, TIMMDC1, JARID2, LMBRD1, INVS, TACC3, FAM114A2, HSPB6, ANKIB1, PAF1, TRAPPC2L, ZNF45, PDCD6, MUS81, PRKACA, WBP2, ZHX1-C8orf76, ZNF485,
MIR4754, TMEM219, UBE2B, MCM4, MEN1, DLAT, LIPA, LINC00115, RPS21, ZNF343, UBE2O, CDCA3, SPATA17, UCP2, IFT122, ACSL4, UBQLN1, PAICS, SMPD3, PRR19, AHCYL2, CIAO1, CCND3, SIRT4, NFATC2IP,
DNAJC28, RALGAPA2, ZNF571, NR6A1, RALB, FANCI, LRIF1, RBM6, SYT5, HYAL3, RDH11, LRPAP1, MRPS28, LMAN2, SLC4A2, KTN1, EEF1D, NTAN1, ZNF169, OSBP, MIR4674, LRRC37A3, MID1IP1, SYN1, AGPAT1,
SOX9, CD164, MIMT1, PTRH2, FBXO48, MIR92B, SP2, DCAF10, BRD9, TSR3, LPCAT3, ANKMY2, MRPL44, ZNF764, DDX54, KLF11, XRCC3, ATP5PO, CHP1, IFT70A, MAFA, HMGCS1, ERP44, RIMOC1, DNAAF3,
CFAP77, NKIRAS1, CNOT4, UQCRC2, E4F1, MGST1, MRPL19, SCLY, NEU1, ZFP36L2, TYW5, WDR59, ZNF552, PREPL, PSMD11, MAGIX, CYB561D2, SNAPC3, SLCO3A1, WASF2, ARMH1, CFAP53, HEXIM1, PAFAH2, ALG10,
PNN, SREBF2, MFSD11, NOL12, CYCS, ERG28, ZNF669, PPIL2, DNAAF1, DPH7, PRMT1, MED15, RTTN, MAP3K10, ACP6, RPL22, MLXIPL, CYP51A1, NR3C2, SNORD110, LARP4, BUB3, ZNF337, DPP9, IFT46,
CALR3, KCTD5, PHTF2, LRPPRC, XKR7, CEP63, HMGCR, HYAL2, ZFYVE21, CTU1, COG5, EMBP1, NICN1, PRRT1, FLVCR1-DT, TCEANC2, EFL1, SCARNA13, ARID5A, HSD11B1L, BORCS7-ASMT, CANT1, NEDD8, SNX17, ZNF77,
MSMO1, SNRPD3, UBE2A, ZNF225, SGK2, KAT7, CHMP4B, MMACHC, UFD1, AKIRIN1, POLL, LOC100506713, USP35, FAM117A, IRF2BP1, SIK1, TTLL1, CDT1, INSM2, PTDSS1, TMEM60, PER2, CPSF2, AKAP8L, RFX2,
ATP5MGL, STX4, HMGN2, SMARCB1, GRPEL1, PTCD2, GTF2E2, NFKBIB, KMT2D, BTRC, DPH2, NAPB, BAG2, MIR4309, AHI1, TMEM11, CENPP, ZBTB40, TF, STAT3, NELFB, RMC1, ZFYVE19, SHMT2, SNX33,
NOL8, PIP4P1, PDE6D, FLJ42351, TMT1A, ZIM2, EIF3M, ARHGAP21, LRRC41, DGAT1, EDC4, SEPTIN10, STK35, TBCD, KCTD21, DUS1L, RBM39, PNKD, COMMD9, ELOC, ZNF274, LOC100129917, MED29, GDE1, POLG,
MAP7D1, NPHP4, USP9X, NDUFB1, SST, GSPT1, SCRIB, RFX1, ARL6IP6, POGLUT2, ADAM22, FOS, LOC100288846, NCOA5, TOR3A, NEDD8-MDP1, POFUT2, CHURC1-FNTB, LOC143666, SETD5, GLRX5, TP53, UBAC1, ELL, CRTC2,
CYP4F2, ACTB, ZNF655, ATP6AP1, DNAAF8, POLRMT, CENPT, CDON, PTOV1, EIF1AD, MIR3615, RPS25, ARV1, RFX7, U2AF2, NUTF2, ZNF37BP, ATP5PF, MVD, JUND, RNF40, CLCN7, PLA2G6, SGSM2, RNF41,
ZNF268, KAT8, ANXA7, LYRM1, WAPL, YKT6, CDK16, RNF121, PTPN1, SREK1IP1, BZW1, RTF2, MYO9B, WDPCP, NME3, TRAF2, SMARCAL1, RAB3A, EXOSC1, KIAA1191, STRA13, SYVN1, SLCO4C1, RAB40B, IFT54,
SAXO2, ENSA, MIR4479, MBLAC1, PPP1R12C, TMEM135, RAB1A, FIS1, SLC25A40, MIR1908, MIR3917, TCP11L2, ELP6, INO80E, ZNF302, LOC100130451, LOC642852, MTO1, CDK11A, GFUS, IFT52, DDX51, FASN, ANAPC13, TP53INP1,
TRIT1, SLC25A6, TKT, ZNF497, CLCN6, ZNF419, CENPN, FOXJ1, EFCAB12, IFRD2, ABCB8, TP53BP1, FAM222A, RAB1B, MRPS15, FAM53C, STK11IP, SLC25A1, ABI2, FAM24A, RPN2, TRMT2A, FAM120B, EPB41L4A-AS1, FOSL1,
FEM1A, SERBP1, ZNF606, PARK7, PPP1R7, SF3B2, LOC100507250, MIR339, SNORD54, UBA1, PANK3, DVL2, FBXL19-AS1, GLO1, CCDC71, MAF1, OGA, ATG7, BORCS7, TADA3, PIGU, PPRC1, YIPF2, MOCS3, C8orf44-SGK3,
TNFAIP1, FRAT2, TMEM102, EXO1, SNX27, PIP4K2B, OXR1, CAPN10, MIR210, STAU1, LDLR, MRPL23-AS1, CARS1, C16orf46, ZNF335, POR, P2RX6P, CERT1, ZHX1, CFL1, DYNC2H1, CTNS, SCRT1, CDCA7L, PARPBP,
SURF2, STARD4, ESD, GALNS, ABL1, DBF4, BIRC5, PLD6, MIR4651, SLX9, BMS1P4, ALS2, ACTR3C, ZNF446, CTDP1, ST3GAL2, PAK4, SMG7, RPL18A, UCKL1, ZNF526, RPGRIP1L, GGA2, PALB2, CYC1,
ARFRP1, NUCB1, CETN2, ROMO1, ADCK1, PIF1, PSMB1, USP5, RITA1, TPBG, ATP6V1G1, CACUL1, SRXN1, DNMT1, THYN1, CA11, TMEM208, PPP1R13L, FRS3, PSCA, ACSL3, AKT2, CTU2, C19orf73, SNAP47,
EME2, NHP2, MIR3188, FAM110A, PCSK9, ARFIP2, ZNF32, TMEM41B, BMS1, TMEM115, SIRT2, GPR107, ZNF331, SMC3, RTEL1-TNFRSF6B, DNAJC14, RAB5B, EBP, ATP6V0B, GET3, ALKBH4, CTSA, CFAP61, ZNF200, STX18,
PSMD10, ARMC5, LOC100630918, IQCH, SIPA1L3, LSM7, ATPSCKMT, IFT20, RFNG, ECH1, FKBP3, METTL17, MIR4461, SLC12A4, LZTFL1, KCTD2, CD46, TTLL5, SLBP, DDIAS, BOLA1, PRR29, PIM2, WDCP, POLR2L,
PPIA, GMPR2, ZNF815P, VPS37C, TRIM11, CFAP43, ATL3, EPHA10, SCAND2P, L1CAM, UNK, BUB1B, MBD4, ZNF569, MTCH1, FOXA3, FADS2, PA2G4, TMEM101, POLR1B, SEPTIN6, HNRNPA1L2, RPL19, BHLHE40, ATPAF2,
TRIP12, ZNF224, PPFIA3, CRYZL1, RPL8, NHERF1, PDP2, CELSR3, RRAGC, MGRN1, ZGPAT, DHX33, ZNF84, CNOT6, RAET1K, APBA3, FDFT1, HAUS8, CFAP119, CENPQ, YPEL4, HSP90B1, ZFP14, ZNF76, RPP40,
TMEM53, MIR4664, LIG1, PRICKLE4, GNPTG, UQCRH, TFAP4, RNFT1, ZBTB7A, FAM78A, AP1S1, HSPH1, NAGPA, STK25, ASAH1, AZIN2, TMEM43, NFXL1, MRPL40, RABGAP1L, APLF, ZNF554, RPS20, UFSP2, SLIRP,
PIN1, DYNC1I2, JRK, MAP3K11, ARRDC4, UBE4B, MPC2, PNPLA3, PGRMC1, DESI2, ILF3, FAM161A, KCNQ1OT1, WDR87, LCORL, FLVCR1, EIF5B, DCAF15, ARHGAP44, STRADB, FBXO36, RBM15B, TMEM198, ZNF140, POLR2E,
RPL29, RAVER1, CUL2, HCFC1R1, POP1, TPGS1, VPS50, CDK8, TDRKH, CUTA, NAT9, ZNF354A, NDUFB7, REEP6, ETFDH, TUFM, NDST2, DFFA, CDCA8, KBTBD7, LUC7L, SEL1L, AGPAT5, DDX23, NRSN2,
RPL35, FDPS, FGF14-IT1, CHURC1, RABAC1, NR1D1, SLF1, SETMAR, CALM3, SLC25A19, PTP4A1, DNAJC17, DAD1, ZNF773, RTEL1, CNDP2, PI4KA, BRAT1, TMEM256-PLSCR3, KIAA0825, DMWD, CXADR, PCBP2, POLK, HSD17B7P2,
AHI1-DT, CNOT10, BZW2, MIR4646, EWSR1, MAX, PEX39, STMN1, NOP16, JUNB, SLC37A3, HNRNPC, ZNF740, CCDC163, LRRC73, ESF1, PFDN4, GPS2, CYTH2, C21orf91, HES4, GMEB2, LRRC46, BAZ1B, YWHAQ,
DPEP2, STRN, MAD2L1BP, DAZAP1, HSDL1, HIGD2A, GRK4, EIF2AK3, OLMALINC, PI4K2A, MTERF3, POLD2, LOC100129518, GPAT4, SP4, DHX30, IBTK, HSPB9, ASPSCR1, ADIPOR2, LAMTOR1, USP15, MTFR2, NDUFAF8, EIF3B,
ANKHD1, SNORD49A, LANCL2, RBL2, FGFR1, EED, ZNF814, LINC00235, AARSD1, GLRA1, FCHSD2, GPR108, RALY, MACROD1, DCAF11, LETM1, CENPI, PHKA2, LCMT1, ABCF2, ZNF461, BAX, FMC1, ZNF691, CLDND1,
PQBP1, NANP, EFHC1, TRAPPC4, SNHG10, PCSK4, MEX3A, RNASEK, DUT, GET4, ZNF219, FABP1, UCHL3, FASTKD1, SNORD105, LOC391322, H1-10, LYSMD1, GSK3A, PSMA6, FBXO33, ANKRD13B, FBXL14, CEP290, NDUFV1,
GATB, PPIH, ACOT1, KCNAB2, DYNC2LI1, MYL12B, SSNA1, C8orf44, CPEB3, MMUT, FBH1, RBBP6, RFC5, DNAJA2, LOC729970, USP37, CLEC16A, TTC41P, TYMS, C1orf159, GPT2, TBX6, FBF1, CPLX2, DOT1L,
LSG1, ZNF133, RNASEK-C17orf49, COMMD6, LAMP1, UBALD1, VCPIP1, MIIP, CHCHD4, C6orf62, DYNLRB2, C11orf58, WDR54, MIR663A, MED23, MRPL46, VTI1B, FAM156A, PLPBP, ARL4A, YPEL2, RAB36, NUDT2, ZDHHC16, UROS,
SCD, ZNF586, FGFR4, SCNM1, ZNF436, PACC1, LARS1, SP5, ANKRD13A, AAGAB, CCDC150, UVRAG, COPS7B, MMAB, CFAP144, CTIF, ITSN1, CDK9, CLUH, ASH1L, GTF2I, IQCE, MICOS13, SUPT4H1, PCNX3,
NDUFB10, TBC1D17, ANKZF1, SYNE4, ARRDC1-AS1, BANF1, SLC25A36, ZNF37A, RAB34, CPSF1, PPAN, SMYD5, TMEM256, IFFO1, NOXA1, RAB33A, LOC100289561, TMEM214, MIR4738, SPAG16, ZNF500, FUT2BP, MAPRE3, DPCD, ZNF234,
PEG3, GSTZ1, CDK11B, NAA20, RPS5, PIKFYVE, ZNF17, HMBOX1, ATP8A1, RAD9A, TMED10, MLST8, ZNF324B, FTO, CPNE9, PHF23, KLHL26, CSRNP2, RNF5P1, CMC2, HTR5A, MBTD1, CREBRF, SC5D, ZNF227,
DIAPH1, DOCK4, INSIG1, TSNAXIP1, B4GALT7, ENY2, IL17B, DERL1, KAT2A, INTS9, NEK10, GUCD1, ERLEC1, UGDH, ZBTB4, SURF1, PGD, CEP41, DHCR24, PEMT, KLHL28, MYORG, SNORD42B, SUGP1, ZSCAN22,
TMEM260, ARSD, IPO13, PRKN, TMEM127, MTRF1, USP32, NME7, FOXA1, DSTYK, SYMPK, MEA1, ALKBH1, NTHL1, LUC7L2, RANBP10, LOC100630923, WRNIP1, ZNF33A, NPC1, SAP130, PRKCI, AP2M1, SPECC1, POLR1G,
TEPSIN, ACLY, RRAS, LENG1, EXOSC4, EXD1, PARL, ZNF765, TADA2B, GTPBP2, SEPTIN11, CSTB, DNM1L, PDXDC2P-NPIPB14P, RSPH1, AAMP, MRPL24, ABLIM2, CYB5R4, SLC33A1, ANKS3, DLST, ZNF605, TIGD4, TOGARAM1,
ZNF276, NDUFB2, FBXL12, IDI1, TIGD5, DCTN5, SNORD49B, RAB4B-EGLN2, DDOST, PFKFB2, SLC38A12, CFAP184, SLC20A1, VRK1, CDK5, DCUN1D3, MROH8, NDUFAF6, ZC3H7A, POLR1A, TTC13, HIKESHI, RPL23AP53, MARCHF8, ZNF749,
PRIM1, LAS1L, CHCHD6, SOCS5, TXNDC9, ZKSCAN5, MRPS34, PRMT5, ZBBX, PCK1, NPRL2, MIR636, MYL12A, TTC23L, MRPL53, FBXL9P, RBM42, PTDSS2, TIMM17B, NR2C1, TRAK2, ACAP2, PAXIP1, ZNF549, SLC35E2B,
SHARPIN, CWC27, GM2A, ORAI3, ATP5ME, THAP11, SLC35B4, ATP5PD, ADGRF3, EXD3, MAT2A, PKNOX1, MDH1, KIF24, ZNF3, TIMM10B, CLNS1A, UQCRQ, UBE2Q1, ATG4A, DFFB, SMCR8, DBP, MAPK8IP2, RSPH14,
CCDC146, PTP4A2, NFS1, KRIT1, DUS4L, ZC3HC1, SNIP1, ZNF230, BIVM, FAM229B, ERI3, MVK, PPIB, MPV17L2, ZNF596, FRAT1, TRIP10, ZNF444, EI24, LBR, SLC16A13, RPRD1B, ATP6V0C, TSSC4, TLCD1,
ZNF420, WTAP, TPRKB, SIK3, SKAP2, SMG7-AS1, TMEM59, PHF13, MAIP1, ARMC9, CAPN15, MIR2861, C8orf76, NPAS4, PGP, ZNF436-AS1, SELENOH, LSR, PANK1, KNOP1, SUCO, NEK9, HDAC8, SDCBP, HGS,
SCAF1, BOD1, RAB40C, DYNC2I1, CLPP, MOK, ZNF561, DHX57, MPC1, RPS9, ANAPC2, JMJD8, RIDA, MTMR14, SNORA13, B3GALNT2, PSMG3, ZNF789, PLEKHA1, TAF8, CNOT9, STEEP1, TMEM9, PRCC, HDAC2,
RAB11FIP2, TMEM147, MIEF1, RAB4B, TMEM9B, INSIG2, MAP3K3, TMEM129, TUBE1, DDX11L2, IDH1, E2F3, BBS1, LOC93622, AIRIM, ULK4, MIR7-3, THRAP3, FANCM, AFG3L2, TAF15, LSS, CYB5A, TMTC3, DBI,
INAVA, ARL16, MAP1LC3B2, PPP1R12B, SLC35E2A, LOC285074, EML6, CSNK1G2, RMND5A, GPS1, PHRF1, TRAPPC6A, SNORD65, ASB8, TEKT1, CLP1, ATP11A, ARPC4-TTLL3, PRDX2, TSNARE1

Gene list: SREBF1
sterol regulatory element binding transcription factor 1. This gene encodes a transcription factor that binds to the sterol regulatory element-1 (SRE1), which is a decamer flanking the low density lipoprotein receptor gene and some genes involved in sterol biosynthesis. The protein is synthesized as a precursor that is attached to the nuclear membrane and endoplasmic reticulum. Following cleavage, the mature protein translocates to the nucleus and activates transcription by binding to the SRE1. Sterols inhibit the cleavage of the precursor, and the mature nuclear form is rapidly catabolized, thereby reducing transcription. The protein is a member of the basic helix-loop-helix-leucine zipper (bHLH-Zip) transcription factor family. This gene is located within the Smith-Magenis syndrome region on chromosome 17. Two transcript variants encoding different isoforms have been found for this gene. [provided by RefSeq, Jul 2008] (NCBI Entrez Gene Database, 6720)
Link: http://www.ncbi.nlm.nih.gov/gene/6720
